MDM4
Homo sapiens, Harmonizome dataset InterPro Predicted Protein Domain Annotations

MDM4, p53 regulator. This gene encodes a nuclear protein that contains a p53 binding domain at the N-terminus and a RING finger domain at the C-terminus, and shows structural similarity to p53-binding protein MDM2. Both proteins bind the p53 tumor suppressor protein and inhibit its activity, and have been shown to be overexpressed in a variety of human cancers. However, unlike MDM2 which degrades p53, this protein inhibits p53 by binding its transcriptional activation domain. This protein also interacts with MDM2 protein via the RING finger domain, and inhibits the latter's degradation. So this protein can reverse MDM2-targeted degradation of p53, while maintaining suppression of p53 transactivation and apoptotic functions. Alternatively spliced transcript variants encoding different isoforms have been noted for this gene. [provided by RefSeq, Feb 2011] (NCBI Entrez Gene Database, 4194)

Link: https://www.ebi.ac.uk/interpro/entry/IPR015458
Set type: protein domain
Association: protein-protein domain associations by sequence similarity to domain signatures
Measurement: association by computational motif search

Genes (1):
- MDM4 (MDM4 regulator of p53)
